# XRCC6

Organism: Homo sapiens
Source: Harmonizome dataset Hub Proteins Protein-Protein Interactions
Set type: hub protein
Association: protein-hub protein associations from aggregated protein-protein interaction data
Measurement: association by data aggregation

X-ray repair complementing defective repair in Chinese hamster cells 6. The p70/p80 autoantigen is a nuclear complex consisting of two subunits with molecular masses of approximately 70 and 80 kDa. The complex functions as a single-stranded DNA-dependent ATP-dependent helicase. The complex may be involved in the repair of nonhomologous DNA ends such as that required for double-strand break repair, transposition, and V(D)J recombination. High levels of autoantibodies to p70 and p80 have been found in some patients with systemic lupus erythematosus. [provided by RefSeq, Jul 2008] (NCBI Entrez Gene Database, 2547)

Genes (134):
- ABCD4 (ATP binding cassette subfamily D member 4)
- ABL1 (ABL proto-oncogene 1, non-receptor tyrosine kinase)
- ACD (ACD shelterin complex subunit and telomerase recruitment factor)
- AGO1 (argonaute RISC component 1)
- AGO2 (argonaute RISC catalytic component 2)
- APEX1 (apurinic/apyrimidinic endodeoxyribonuclease 1)
- APLF (aprataxin and PNKP like factor)
- AR (androgen receptor)
- ARAP1 (ArfGAP with RhoGAP domain, ankyrin repeat and PH domain 1)
- ARRB2 (arrestin beta 2)
- ATP23 (ATP23 metallopeptidase and ATP synthase assembly factor homolog)
- ATP6V1E1 (ATPase H+ transporting V1 subunit E1)
- ATXN3 (ataxin 3)
- BARD1 (BRCA1 associated RING domain 1)
- BIN1 (bridging integrator 1)
- CBX5 (chromobox 5)
- CCNA1 (cyclin A1)
- CCT3 (chaperonin containing TCP1 subunit 3)
- CD40 (CD40 molecule)
- CDCA5 (cell division cycle associated 5)
- CDK2 (cyclin dependent kinase 2)
- CDKN1A (cyclin dependent kinase inhibitor 1A)
- CEBPA (CCAAT enhancer binding protein alpha)
- CHD1L (chromodomain helicase DNA binding protein 1 like)
- CHEK1 (checkpoint kinase 1)
- CLTC (clathrin heavy chain)
- CLU (clusterin)
- CRAMP1 (cramped chromatin regulator 1)
- CREBBP (CREB binding lysine acetyltransferase)
- CSNK2A1 (casein kinase 2 alpha 1)
- DHX9 (DExH-box helicase 9)
- DLX2 (distal-less homeobox 2)
- DNTT (DNA nucleotidylexotransferase)
- EGFR (epidermal growth factor receptor)
- EP300 (EP300 lysine acetyltransferase)
- ESR1 (estrogen receptor 1)
- FCHSD1 (FCH and double SH3 domains 1)
- FMNL1 (formin like 1)
- GABARAP (GABA type A receptor-associated protein)
- GABARAPL1 (GABA type A receptor associated protein like 1)
- GABARAPL2 (GABA type A receptor associated protein like 2)
- GAL3ST4 (galactose-3-O-sulfotransferase 4)
- GRB2 (growth factor receptor bound protein 2)
- GSE1 (Gse1 coiled-coil protein)
- GZMA (granzyme A)
- GZMB (granzyme B)
- H2AC8 (H2A clustered histone 8)
- H2AX (H2A.X variant histone)
- H2BC10 (H2B clustered histone 10)
- H4C1 (H4 clustered histone 1)
- H4C16 (H4 histone 16)
- HACL2 (2-hydroxyacyl-CoA lyase 2)
- HMGA1 (high mobility group AT-hook 1)
- HOXB7 (homeobox B7)
- HOXC4 (homeobox C4)
- HOXD4 (homeobox D4)
- HSF1 (heat shock transcription factor 1)
- HTT (huntingtin)
- ILF2 (interleukin enhancer binding factor 2)
- JPT2 (Jupiter microtubule associated homolog 2)
- KAT2A (lysine acetyltransferase 2A)
- KAT2B (lysine acetyltransferase 2B)
- LIG4 (DNA ligase 4)
- MAP1LC3B (microtubule associated protein 1 light chain 3 beta)
- MAPK13 (mitogen-activated protein kinase 13)
- MAPK8 (mitogen-activated protein kinase 8)
- MGMT (O-6-methylguanine-DNA methyltransferase)
- MRE11 (MRE11 double strand break repair nuclease)
- MSX2 (msh homeobox 2)
- MYC (MYC proto-oncogene, bHLH transcription factor)
- NAA15 (N-alpha-acetyltransferase 15, NatA auxiliary subunit)
- NCF4 (neutrophil cytosolic factor 4)
- NCOA6 (nuclear receptor coactivator 6)
- NDRG1 (N-myc downstream regulated 1)
- NEDD4 (NEDD4 E3 ubiquitin protein ligase)
- NFKB2 (nuclear factor kappa B subunit 2)
- NIT1 (nitrilase 1)
- NOTCH1 (notch receptor 1)
- NR1H4 (nuclear receptor subfamily 1 group H member 4)
- PAEP (progestagen associated endometrial protein)
- PAFAH1B3 (platelet activating factor acetylhydrolase 1b catalytic subunit 3)
- PARP1 (poly(ADP-ribose) polymerase 1)
- PCNA (proliferating cell nuclear antigen)
- PDX1 (pancreatic and duodenal homeobox 1)
- PECAM1 (platelet and endothelial cell adhesion molecule 1)
- PGAM1 (phosphoglycerate mutase 1)
- PGR (progesterone receptor)
- PHF1 (PHD finger protein 1)
- PIN1 (peptidylprolyl cis/trans isomerase, NIMA-interacting 1)
- PLGRKT (plasminogen receptor with a C-terminal lysine)
- POR (cytochrome p450 oxidoreductase)
- POU2F1 (POU class 2 homeobox 1)
- POU2F2 (POU class 2 homeobox 2)
- POU5F1 (POU class 5 homeobox 1)
- PRKACB (protein kinase cAMP-activated catalytic subunit beta)
- PRKAR1A (protein kinase cAMP-dependent type I regulatory subunit alpha)
- PRKDC (protein kinase, DNA-activated, catalytic subunit)
- PRPF40A (pre-mRNA processing factor 40A)
- PTTG1 (PTTG1 regulator of sister chromatid separation, securin)
- RBBP4 (RB binding protein 4, chromatin remodeling factor)
- RPA2 (replication protein A2)
- RPLP1 (ribosomal protein lateral stalk subunit P1)
- RRAS2 (RAS related 2)
- RUNX2 (RUNX family transcription factor 2)
- SERPINB9 (serpin family B member 9)
- SGO1 (shugoshin 1)
- SIRT1 (sirtuin 1)
- SIRT3 (sirtuin 3)
- SIRT6 (sirtuin 6)
- SKIL (SKI like proto-oncogene)
- SMAD3 (SMAD family member 3)
- SMAD7 (SMAD family member 7)
- SMPD3 (sphingomyelin phosphodiesterase 3)
- SNTA1 (syntrophin alpha 1)
- SNU13 (small nuclear ribonucleoprotein 13)
- SRRM2 (serine/arginine repetitive matrix 2)
- SUMO2 (small ubiquitin like modifier 2)
- TADA3 (transcriptional adaptor 3)
- TAL1 (TAL bHLH transcription factor 1, erythroid differentiation factor)
- TBCD (tubulin folding cofactor D)
- TCF4 (transcription factor 4)
- TCF7L2 (transcription factor 7 like 2)
- TERF2 (telomeric repeat binding factor 2)
- TERF2IP (TERF2 interacting protein)
- TERT (telomerase reverse transcriptase)
- TP53 (tumor protein p53)
- TRIM3 (tripartite motif containing 3)
- VAV1 (vav guanine nucleotide exchange factor 1)
- WBP4 (WW domain binding protein 4)
- WRN (WRN RecQ like helicase)
- XRCC4 (X-ray repair cross complementing 4)
- XRCC5 (X-ray repair cross complementing 5)
- YWHAZ (tyrosine 3-monooxygenase/tryptophan 5-monooxygenase activation protein zeta)
- ZNF512B (zinc finger protein 512B)

Link: http://www.ncbi.nlm.nih.gov/gene/2547
